Set: TERF2IP
Species: Homo sapiens
Database: Harmonizome dataset MSigDB Cancer Gene Co-expression Modules
Description: telomeric repeat binding factor 2, interacting protein. The gene encodes a protein that is part of a complex involved in telomere length regulation. Pseudogenes are present on chromosomes 5 and 22. [provided by RefSeq, Apr 2010] (NCBI Entrez Gene Database, 54386)
Link: http://www.broadinstitute.org/gsea/msigdb/cards/MORF_TERF2IP
Set type: co-expressed gene
Association: gene-gene associations by co-expression of genes across collections of microarray samples
Measurement: gene expression by microarray or RNA-seq

Genes (112):
- HTATSF1 (HIV-1 Tat specific factor 1)
- YWHAQ (tyrosine 3-monooxygenase/tryptophan 5-monooxygenase activation protein theta)
- NELFB (negative elongation factor complex member B)
- CHD8 (chromodomain helicase DNA binding protein 8)
- CAPZB (capping actin protein of muscle Z-line subunit beta)
- UBN1 (ubinuclein 1)
- PRKAG1 (protein kinase AMP-activated non-catalytic subunit gamma 1)
- RAF1 (Raf-1 proto-oncogene, serine/threonine kinase)
- GNB5 (G protein subunit beta 5)
- HNRNPK (heterogeneous nuclear ribonucleoprotein K)
- DRG2 (developmentally regulated GTP binding protein 2)
- ROCK1 (Rho associated coiled-coil containing protein kinase 1)
- EIF4H (eukaryotic translation initiation factor 4H)
- NACA (nascent polypeptide associated complex subunit alpha)
- SFSWAP (splicing factor SWAP)
- ARFGAP2 (ARF GTPase activating protein 2)
- STK38 (serine/threonine kinase 38)
- RPRD2 (regulation of nuclear pre-mRNA domain containing 2)
- EIF4A2 (eukaryotic translation initiation factor 4A2)
- SNRNP200 (small nuclear ribonucleoprotein U5 subunit 200)
- DYRK2 (dual specificity tyrosine phosphorylation regulated kinase 2)
- AATF (apoptosis antagonizing transcription factor)
- CNOT2 (CCR4-NOT transcription complex subunit 2)
- CNP (2',3'-cyclic nucleotide 3' phosphodiesterase)
- ATXN2L (ataxin 2 like)
- HNRNPH2 (heterogeneous nuclear ribonucleoprotein H2)
- HNRNPH3 (heterogeneous nuclear ribonucleoprotein H3)
- DDB1 (damage specific DNA binding protein 1)
- COX7A2L (cytochrome c oxidase subunit 7A2 like)
- CNBP (CCHC-type zinc finger nucleic acid binding protein)
- CNOT1 (CCR4-NOT transcription complex subunit 1)
- B4GALT3 (beta-1,4-galactosyltransferase 3)
- NFATC2IP (nuclear factor of activated T cells 2 interacting protein)
- PPP2CA (protein phosphatase 2 catalytic subunit alpha)
- TAF9 (TATA-box binding protein associated factor 9)
- PRKRA (protein activator of interferon induced protein kinase EIF2AK2)
- CALM2 (calmodulin 2)
- NFYB (nuclear transcription factor Y subunit beta)
- DHX38 (DEAH-box helicase 38)
- NUBP1 (NUBP iron-sulfur cluster assembly factor 1, cytosolic)
- RAB1A (RAB1A, member RAS oncogene family)
- MKRN1 (makorin ring finger protein 1)
- BECN1 (beclin 1)
- TBCC (tubulin folding cofactor C)
- PRKCSH (PRKCSH beta subunit of glucosidase II)
- TPR (translocated promoter region, nuclear basket protein)
- SMAD2 (SMAD family member 2)
- KRAS (KRas proto-oncogene, GTPase)
- KHDRBS1 (KH RNA binding domain containing, signal transduction associated 1)
- MARCHF7 (membrane associated ring-CH-type finger 7)
- NUDT3 (nudix hydrolase 3)
- ZC3H15 (zinc finger CCCH-type containing 15)
- H3-3A (H3.3 histone A)
- TERF2IP (TERF2 interacting protein)
- SLC25A36 (solute carrier family 25 member 36)
- RAB11A (RAB11A, member RAS oncogene family)
- METAP1 (methionyl aminopeptidase 1)
- CLSTN1 (calsyntenin 1)
- IST1 (IST1 factor associated with ESCRT-III)
- KDM3B (lysine demethylase 3B)
- FOXJ3 (forkhead box J3)
- BRD3 (bromodomain containing 3)
- TP53BP1 (tumor protein p53 binding protein 1)
- PWP1 (PWP1 homolog, endonuclein)
- TOR1AIP1 (torsin 1A interacting protein 1)
- ILF2 (interleukin enhancer binding factor 2)
- BRD8 (bromodomain containing 8)
- SLC9A1 (solute carrier family 9 member A1)
- RPS27A (ribosomal protein S27a)
- CNPPD1 (cyclin Pas1/PHO80 domain containing 1)
- DRG1 (developmentally regulated GTP binding protein 1)
- COPS6 (COP9 signalosome subunit 6)
- MFN2 (mitofusin 2)
- SH2B1 (SH2B adaptor protein 1)
- WHR1 (winged helix repair factor 1)
- CANX (calnexin)
- CNOT4 (CCR4-NOT transcription complex subunit 4)
- SMC5 (structural maintenance of chromosomes 5)
- MORC3 (MORC family CW-type zinc finger 3)
- ZNHIT3 (zinc finger HIT-type containing 3)
- DENND4A (DENN domain containing 4A)
- CSNK1D (casein kinase 1 delta)
- SMARCC2 (SWI/SNF related BAF chromatin remodeling complex subunit C2)
- SRRT (serrate, RNA effector molecule)
- RABAC1 (Rab acceptor 1)
- NAP1L4 (nucleosome assembly protein 1 like 4)
- SEPTIN7 (septin 7)
- ZFTRAF1 (zinc finger TRAF-type and ring finger containing 1)
- DEK (DEK proto-oncogene)
- CUX1 (cut like homeobox 1)
- UBE2D3 (ubiquitin conjugating enzyme E2 D3)
- XPO6 (exportin 6)
- OTUB1 (OTU deubiquitinase, ubiquitin aldehyde binding 1)
- FBXO7 (F-box protein 7)
- TFAP4 (transcription factor AP-4)
- DNPEP (aspartyl aminopeptidase)
- KBTBD2 (kelch repeat and BTB domain containing 2)
- SEC61B (SEC61 translocon subunit beta)
- PHB1 (prohibitin 1)
- AGPAT1 (1-acylglycerol-3-phosphate O-acyltransferase 1)
- ALDH4A1 (aldehyde dehydrogenase 4 family member A1)
- SUMO2 (small ubiquitin like modifier 2)
- CPSF4 (cleavage and polyadenylation specific factor 4)
- WWOX (WW domain containing oxidoreductase)
- GPAA1 (glycosylphosphatidylinositol anchor attachment 1)
- PLIN3 (perilipin 3)
- POLR2A (RNA polymerase II subunit A)
- DNAJC8 (DnaJ heat shock protein family (Hsp40) member C8)
- PARN (poly(A)-specific ribonuclease)
- TIAL1 (TIA1 cytotoxic granule associated RNA binding protein like 1)
- IK (IK cytokine)
- SMNDC1 (survival motor neuron domain containing 1)
